Organism: Homo sapiens
Source: miEAA, NPInter mature

microRNAs (22):
- hsa-miR-378a-5p
- hsa-miR-654-3p
- hsa-miR-550a-5p
- hsa-miR-1304-5p
- hsa-miR-3157-5p
- hsa-miR-1197
- hsa-miR-329-3p
- hsa-miR-591
- hsa-miR-185-3p
- hsa-miR-1285-3p
- hsa-miR-920
- hsa-miR-320b
- hsa-miR-3126-3p
- hsa-miR-362-3p
- hsa-miR-1825
- hsa-miR-615-3p
- hsa-miR-612
- hsa-miR-1228-3p
- hsa-miR-488-3p
- hsa-miR-1224-3p
- hsa-miR-196a-3p
- hsa-miR-532-3p

microRNA set: UBA52
